5'-3' exonuclease activity
Saccharomyces cerevisiae S288C, Gene Ontology annotations

Catalysis of the hydrolysis of ester linkages within nucleic acids by removing nucleotide residues from the 5' end.

Identifier: GO:0008409
Parent terms: is a exonuclease activity
Child terms with annotated genes: 5'-3' RNA exonuclease activity (5); 5'-3' DNA exonuclease activity (6)
Aspect: molecular function
Evidence codes: IBA biological aspect of ancestor; IDA direct assay; IEA electronic annotation; IMP mutant phenotype

Genes annotated directly (6):
- XRN1 (chromatin-binding exonuclease XRN1): enables, IEA
- PSO2 (DNA cross-link repair protein PSO2): enables, IDA PMID:15590324; IMP PMID:15590324; IDA (part of DNA repair; occurs in mitochondrial matrix) PMID:35482533
- YEN1 (crossover junction endodeoxyribonuclease): enables, IBA
- EXO1 (Rad2 family nuclease EXO1): enables, IDA PMID:12531018; IEA
- RAD27 (multifunctional nuclease RAD27): enables, IDA PMID:9166764; IBA; IEA
- DIN7 (exodeoxyribonuclease DIN7): enables, IEA

Further genes annotated to more specific terms (6):
DXO1, EXO5, RAT1, RRP17, TRM2, YSH1
